Organism: Drosophila melanogaster
Source: Alliance of Genome Resources curated wild-type expression

Genes expressed here (1):
- CG17544 (uncharacterized protein): (embryonic stage 12, RNA in situ); (embryonic stage 11, RNA in situ)

Structure: hypocerebral/paraesophageal ganglion primordium
A(n) primordium that develops into some paraesophageal ganglion and some embryonic hypocerebral ganglion. It develops from some stomatogastric nervous system primordium.
Identifier: FBbt:00018004
Synonyms: hypocerebral/esophageal ganglion primordium
Parent terms: is a developing embryonic structure; is a primordium; is a anterior ectoderm derivative; part of stomodeum; part of late extended germ band embryo
